# microphthalmia

Organism: Mus musculus (genes given as human orthologs)
Source: Harmonizome dataset MPO Gene-Phenotype Associations
Set type: phenotype
Association: gene-phenotype associations from phenotyping studies of knockout mice
Measurement: association by various assays depending on phenotype

Genes (127):
- SHH (sonic hedgehog signaling molecule)
- SPNS2 (SPNS lysolipid transporter 2, sphingosine-1-phosphate)
- HHAT (hedgehog acyltransferase)
- PITX2 (paired like homeodomain 2)
- COL4A1 (collagen type IV alpha 1 chain)
- LRP6 (LDL receptor related protein 6)
- MAB21L1 (mab-21 like 1)
- PYGO2 (pygopus family PHD finger 2)
- EP300 (EP300 lysine acetyltransferase)
- SIRT1 (sirtuin 1)
- FAT1 (FAT atypical cadherin 1)
- PRSS56 (serine protease 56)
- RPGRIP1L (RPGRIP1 like)
- TCTN2 (tectonic family member 2)
- PAX6 (paired box 6)
- COL4A2 (collagen type IV alpha 2 chain)
- MKS1 (MKS transition zone complex subunit 1)
- FRS2 (fibroblast growth factor receptor substrate 2)
- SFN (stratifin)
- PPP1R13L (protein phosphatase 1 regulatory subunit 13 like)
- CHRNA3 (cholinergic receptor nicotinic alpha 3 subunit)
- IFT54 (intraflagellar transport 54)
- LIM2 (lens intrinsic membrane protein 2)
- NECTIN1 (nectin cell adhesion molecule 1)
- LRP2 (LDL receptor related protein 2)
- SMOC1 (SPARC related modular calcium binding 1)
- HESX1 (HESX homeobox 1)
- ASXL1 (ASXL transcriptional regulator 1)
- VAX2 (ventral anterior homeobox 2)
- TMEM107 (transmembrane protein 107)
- ATF4 (activating transcription factor 4)
- EGFR (epidermal growth factor receptor)
- CC2D2A (coiled-coil and C2 domain containing 2A)
- FRAS1 (Fraser extracellular matrix complex subunit 1)
- TBC1D32 (TBC1 domain family member 32)
- RELA (RELA proto-oncogene, NF-kB subunit)
- PCBD1 (pterin-4 alpha-carbinolamine dehydratase 1)
- KIF7 (kinesin family member 7)
- BRD4 (bromodomain containing 4)
- CASP3 (caspase 3)
- GJA8 (gap junction protein alpha 8)
- SOX11 (SRY-box transcription factor 11)
- INTU (inturned planar cell polarity protein)
- SOX2 (SRY-box transcription factor 2)
- HSF4 (heat shock transcription factor 4)
- DNM2 (dynamin 2)
- FREM2 (FRAS1 related extracellular matrix 2)
- NDST1 (N-deacetylase and N-sulfotransferase 1)
- HECTD1 (HECT domain E3 ubiquitin protein ligase 1)
- SCRIB (scribble planar cell polarity protein)
- FUZ (fuzzy planar cell polarity protein)
- CRYBB2 (crystallin beta B2)
- CRYGC (crystallin gamma C)
- CBS (cystathionine beta-synthase)
- CTNNB1 (catenin beta 1)
- PDGFB (platelet derived growth factor subunit B)
- ADAM17 (ADAM metallopeptidase domain 17)
- CDKN2A (cyclin dependent kinase inhibitor 2A)
- PIGN (phosphatidylinositol glycan anchor biosynthesis class N)
- NECTIN3 (nectin cell adhesion molecule 3)
- KAT6B (lysine acetyltransferase 6B)
- TGFA (transforming growth factor alpha)
- MSX2 (msh homeobox 2)
- BMP7 (bone morphogenetic protein 7)
- FREM1 (FRAS1 related extracellular matrix 1)
- NF1 (neurofibromin 1)
- TKT (transketolase)
- ARHGAP35 (Rho GTPase activating protein 35)
- HIP1 (huntingtin interacting protein 1)
- ALKBH1 (alkB homolog 1, histone H2A dioxygenase)
- ATOX1 (antioxidant 1 copper chaperone)
- HSPG2 (heparan sulfate proteoglycan 2)
- EHD1 (EH domain containing 1)
- GAS1 (growth arrest specific 1)
- CRYAB (crystallin alpha B)
- GJE1 (gap junction protein epsilon 1)
- HMX1 (H6 family homeobox 1)
- RPS7 (ribosomal protein S7)
- PIK3CG (phosphatidylinositol-4,5-bisphosphate 3-kinase catalytic subunit gamma)
- GNPAT (glyceronephosphate O-acyltransferase)
- CRYBA1 (crystallin beta A1)
- MAF (MAF bZIP transcription factor)
- BMP4 (bone morphogenetic protein 4)
- OTX2 (orthodenticle homeobox 2)
- MIP (major intrinsic protein of lens fiber)
- LMX1B (LIM homeobox transcription factor 1 beta)
- NAT1 (N-acetyltransferase 1)
- FOXC1 (forkhead box C1)
- ABI2 (abl interactor 2)
- GRIP1 (glutamate receptor interacting protein 1)
- GLI3 (GLI family zinc finger 3)
- STRA6 (signaling receptor and transporter of retinol STRA6)
- PXDN (peroxidasin)
- RERE (arginine-glutamic acid dipeptide repeats)
- CRIM1 (cysteine rich transmembrane BMP regulator 1)
- FGF10 (fibroblast growth factor 10)
- LGR4 (leucine rich repeat containing G protein-coupled receptor 4)
- AGPS (alkylglycerone phosphate synthase)
- TMEM231 (transmembrane protein 231)
- CRYAA (crystallin alpha A)
- RYK (receptor like tyrosine kinase)
- NOTCH2 (notch receptor 2)
- DNAH11 (dynein axonemal heavy chain 11)
- DSC1 (desmocollin 1)
- FKBP8 (FKBP prolyl isomerase 8)
- FH (fumarate hydratase)
- FANCD2 (FA complementation group D2)
- SOX1 (SRY-box transcription factor 1)
- PGAP1 (post-GPI attachment to proteins inositol deacylase 1)
- FANCA (FA complementation group A)
- B9D1 (B9 domain containing 1)
- ZIC5 (Zic family zinc finger 5)
- PITX3 (paired like homeodomain 3)
- TWSG1 (twisted gastrulation BMP signaling modulator 1)
- CRYGA (crystallin gamma A)
- RAX (retina and anterior neural fold homeobox)
- SLC40A1 (solute carrier family 40 member 1)
- TBC1D20 (TBC1 domain family member 20)
- INPP5E (inositol polyphosphate-5-phosphatase E)
- PAH (phenylalanine hydroxylase)
- THBS1 (thrombospondin 1)
- MITF (melanocyte inducing transcription factor)
- BMPER (BMP binding endothelial regulator)
- VSX2 (visual system homeobox 2)
- FIGN (fidgetin, microtubule severing factor)
- SLX4 (SLX4 structure-specific endonuclease subunit)
- FOXE3 (forkhead box E3)

Link: http://www.informatics.jax.org/searches/Phat.cgi?id=MP:0001297
